Phenotype: mutation frequency: decreased (4-nitroquinoline N-oxide)
Species: Saccharomyces cerevisiae S288C
Database: Saccharomyces Genome Database phenotype annotations
Parent terms: is a mutation frequency: decreased

Genes whose perturbation gives this phenotype (7):
- RAD17 (Rad17p): reduction of function, classical genetics PMID:17248715
- RAD18 (E3 ubiquitin-protein ligase RAD18): reduction of function, classical genetics PMID:17248715
- RAD5 (DNA helicase RAD5): reduction of function, classical genetics PMID:17248715
- RAD6 (E2 ubiquitin-conjugating protein RAD6): reduction of function, classical genetics PMID:17248715
- RAD9 (chromatin-binding protein RAD9): reduction of function, classical genetics PMID:17248715
- REV1 (deoxycytidyl transferase): reduction of function, classical genetics PMID:17248715
- REV3 (DNA-directed DNA polymerase): reduction of function, classical genetics PMID:17248715
